Transcription factor: TAL1 (TAL bHLH transcription factor 1, erythroid differentiation factor)
Species: Homo sapiens
Database: ChEA3 tissue library, circulatory
Content: genes co-expressed with the factor in samples of this tissue

Co-expressed genes (300):
FGD5, FRMD4B, ERG, SNCA, SHE, PRXL2A, BMX, ECSCR, PRKCH, ST6GALNAC3, EXOC6, HHEX, HIP1R, FAM124B, PARVB, MAP3K3, TIE1, PECAM1, C1orf115, CLEC14A, HTR1B, SHROOM2, TIPE1, GIMAP6, SHROOM4,
BCL6B, CCNJ, MFNG, F11R, DOCK4, EHD4, S1PR1, MMRN2, BMP6, RHOB, GFOD2, IPO11, CDH5, CTNND1, ZNF521, ACVRL1, SPTLC2, PPP1R16B, TEAD2, FNBP1L, CARD8, ZSCAN16, CD93, CDCA7L, CTBP2,
MMRN1, SNRK, GIMAP2, RGS3, PPM1F, MECOM, DIPK1B, BCR, CDYL2, DAPK1, RASIP1, GIMAP8, SH2B3, LRRC8A, IGF2BP1, KIAA1671, CASP6, SLC35F2, AGPAT5, CYRIA, DOCK9, HYAL2, SH3TC1, MTUS1, INPP5D,
GLCE, ST6GAL1, ZDHHC13, GIMAP1, RGS12, PALMD, TEK, STYK1, CERK, TAMALIN, SNCAIP, CPPED1, HOXA9, CASP10, TSPAN14, RAB3D, ATF6, TGFBRAP1, RTL10, TXNDC5, SCARF1, SNAP23, ZNF792, MANSC1, LRRC70,
PTPRE, CCDC88C, GRAP, ARHGAP31, MAT2B, WWC3, MYCT1, SLC29A1, FAM43A, HHIP, ZNF608, EPHB4, LBR, HOXD8, FRAT2, MAML3, LRRC8C, BEND7, MDFI, ESAM, ZCCHC3, ARRB1, L3MBTL3, BEX4, HAUS4,
FAR2, KIF13B, PLCG1, MAP4K2, KLHL4, PROCR, EFNB2, NOS3, UNC13B, GRAMD1C, HOXA10, THSD7A, RGL2, RNF144B, EDN1, ICAM2, SPNS2, CBX2, SEC14L1, PRKX, JCAD, FLNB, SOX7, PLXNA2, LRIG3,
PTPRB, F2R, CAVIN2, KDM3B, EPB41, ARHGEF28, RALB, MAP3K11, SLAIN1, MYO5C, MERTK, FZD4, CLEC1A, MOV10L1, PRCP, CSNK2A2, CALCRL, DCHS1, CADPS2, PLD1, LYL1, PRICKLE1, FAM107B, ARAP3, CCNJL,
PIM3, THBS1, TCN2, SPRING1, MYO6, PURG, TM4SF1, CDK9, FLT4, THSD1, TAOK2, GIPC2, SRGAP2, NRARP, SIPA1, NONO, TMEM88, ATXN7L3B, KIF26A, CHST15, ASRGL1, TSPAN6, RHOJ, PDGFB, ARFGEF3,
TDRD10, CNRIP1, CAV1, RBMX, ASB9, SMAD1, GNG11, EPHB2, PKIG, USHBP1, VASH1, ARVCF, GIMAP4, YPEL2, STX3, TECPR1, ITPKB, TBC1D30, NOD1, TSPAN15, ITGA6, GBGT1, NSD2, PPP1R3B, SETDB1,
TP53INP1, PTTG1IP, N4BP3, TRAF7, RAB15, CPNE2, RHOBTB1, ADAM15, NHSL2, NSMCE4A, NXN, GPR143, TBC1D4, ZNF702P, RBM15B, JOSD1, ELMO1, TLE2, PTK2, ARHGEF15, CCM2L, HOXA2, WSCD1, ADCY4, UVRAG,
SWAP70, PIR, WRNIP1, RCC2, SH2D3C, FAM174B, NAP1L4, MCAM, BMP4, FBLIM1, PDE4B, TMCC3, MCTP1, IPO9, CLCN4, FES, ERC2, USP22, EOGT, CPT1A, CLDN7, VGLL4, VWF, CTCF, ELAPOR2,
GRB10, PCDH1, HOXA5, HOXA11, ZMYND8, ZNF22, EFEMP1, LATS2, MEX3A, SEMA6C, GATA2, MEX3D, LUZP1, NRG3, RNF144A, CCNY, FAM78A, FOXO1, DYSF, GNAI2, PPP2R2A, NTAN1, HLA-E, FLI1, ZNF496
